Relations of Homo sapiens RGS7BP in curated interaction databases, through Pathway Commons

RGS7BP interacts with DISC1 (IntAct) [PMID 31413325]; GNB5 (BioGRID) [PMID 16867977, 21511947]; MCM2 (BioGRID) [PMID 25963833]; RGS9 (BioGRID) [PMID 16867977, 21511947].